Organism: Homo sapiens
Source: Human Reference Atlas ASCT+B tables
Organ: kidney
References: PMID:31249312, PMCID:PMC6597610; https://doi.org/10.1038/s41467-019-10861-2; PMID:31689386; https://doi.org/10.1016/j.devcel.2019.10.005; https://doi.org/10.1681/ASN.2020010071

Gene markers (5):
ROBO2, CDH1, ATP1A1, NOS1, SLC12A1

Protein markers (2):
ATP1A1, CDH1

Cell type: Macula Densa cell, kidney
Located in: Macula Densa
